# Carnitine Palmitoyl Transferase Deficiency II

Organism: Mus musculus
Source: PathWhiz, Enrichment Map gene sets
Note: members projected from human orthologs

Genes (14):
- Acaa2 (acetyl-CoA acyltransferase 2)
- Acsl1 (acyl-CoA synthetase long-chain family member 1)
- Echs1 (enoyl Coenzyme A hydratase, short chain, 1, mitochondrial)
- Cpt1a (carnitine palmitoyltransferase 1a, liver)
- Acat1 (acetyl-Coenzyme A acetyltransferase 1)
- Acadl (acyl-Coenzyme A dehydrogenase, long-chain)
- Hadhb (hydroxyacyl-CoA dehydrogenase trifunctional multienzyme complex subunit beta)
- Acads (acyl-Coenzyme A dehydrogenase, short chain)
- Cpt2 (carnitine palmitoyltransferase 2)
- Acadsb (acyl-Coenzyme A dehydrogenase, short/branched chain)
- Acadvl (acyl-Coenzyme A dehydrogenase, very long chain)
- Gcdh (glutaryl-Coenzyme A dehydrogenase)
- Acadm (acyl-Coenzyme A dehydrogenase, medium chain)
- Hadha (hydroxyacyl-CoA dehydrogenase trifunctional multienzyme complex subunit alpha)

Identifier: PW000517
